Organism: Homo sapiens
Source: Alliance of Genome Resources disease annotations
Evidence codes: IAGP association of genotype and phenotype

Associated genes (1):
- PTBP1 (polypyrimidine tract binding protein 1): implicated, IAGP

Disease: STAD syndrome
A syndrome characterized by a skeletal dysplasia consisting of advanced bone maturation, short and dysplastic bones, and disproportionate body measurements; facial dysmorphisms and dental anomalies; and neurodevelopmental delays ranging in severity from isolated fine motor delays to impaired intellectual development that has material basis in heterozygous mutation in the PTBP1 gene on chromosome 19p13.
Identifier: DOID:0070699
Synonyms: Masson-Paccaud-Vitobello syndrome; skeletal dysplasia, tooth anomalies, and developmental delay syndrome; STADS
Parent terms: is a autosomal dominant disease; is a bone development disease; is a syndrome; is a Neurodevelopmental Disorders; is a Tooth Abnormalities
